# AR 27270436 ChIP-Seq VCaP Human Prostate Carcinoma (part 2 of 2)

Organism: Homo sapiens
Source: Enrichr library ChEA 2022
Set type: target genes near binding peaks of a transcription factor in ChIP experiments
Resource: https://maayanlab.cloud/chea3/

Genes, continued:
MRPL39, MRPL42, MRPL44, MRPL48, MRPL57, MRPS10, MRPS15, MRPS23, MRPS26, MRPS28, MRPS30, MRPS31, MRPS35, MRRF, MS4A12, MS4A2, MSANTD2, MSH2, MSH5, MSL2, MSMO1, MSTN, MT1A, MT1E, MT1X,
MTAP, MTCH1, MTDH, MTERF1, MTERF3, MTF2, MTLN, MTMR14, MTNR1A, MTRF1L, MTSS1, MTUS1, MUC15, MUL1, MUSK, MVB12A, MXI1, MYADM, MYC, MYEF2, MYH9, MYL12A, MYL12B, MYL6, MYL6B,
MYLIP, MYLK, MYO10, MYO18A, MYO1A, MYO1B, MYO1D, MYO6, MYO7B, MYPN, MYT1, MZT2A, N4BP2, N4BP2L2, NAA35, NAA60, NAAA, NAALADL2, NAB2, NACA, NADK, NADK2, NADSYN1, NAF1, NAMPT,
NAP1L1, NARF, NAT1, NBAS, NBN, NBPF15, NBR1, NCALD, NCDN, NCEH1, NCKAP5, NCOA2, NCOA3, NCOA4, NCOA5, NCOA7, NCOR1, NCOR2, NCR3LG1, NDFIP2, NDRG1, NDST4, NDUFA6, NDUFAF6, NDUFB6,
NDUFC1, NDUFS1, NDUFS3, NDUFS7, NDUFV2, NEBL, NECTIN2, NEDD4, NEDD4L, NEDD9, NEGR1, NEK10, NEK6, NENF, NEO1, NET1, NETO1, NEURL1B, NEUROG3, NEXN, NF1, NF2, NFATC2, NFATC4, NFE2L2,
NFIA, NFIB, NFIL3, NFKB1, NFKBIA, NFKBID, NFYA, NGRN, NHERF1, NHLH2, NHLRC2, NHSL1, NHSL3, NIBAN2, NIPAL2, NIPAL3, NIPBL, NKAIN3, NKIRAS1, NKPD1, NKTR, NLRX1, NME1, NME6, NME9,
NMNAT1, NOA1, NOD1, NOL11, NOL3, NOL4L, NOP16, NOSTRIN, NOTCH2, NOTCH2NLA, NOX5, NPAS2, NPDC1, NPEPL1, NPEPPS, NPLOC4, NPNT, NPR3, NPTN, NR1I2, NR4A1, NR4A2, NR4A3, NRARP, NRCAM,
NRDC, NRIP1, NRP1, NRSN2, NRXN1, NRXN3, NSD2, NSD3, NSMAF, NSRP1, NSUN4, NSUN7, NT5C, NT5C2, NT5DC1, NT5DC3, NTHL1, NTM, NTN4, NTNG2, NTRK2, NUCB2, NUCKS1, NUCLEOLIN, NUDT16,
NUDT2, NUDT3, NUDT9, NUF2, NUFIP2, NUMA1, NUP155, NUP210L, NUP214, NUP42, NUP58, NWD1, NXPE3, OAZ3, OCA2, ODR4, OLA1, OLAH, OLFM1, OLIG1, OMA1, OOSP2, OPA1, OPCML, OPHN1,
OR13A1, OR2J3, OR2V2, OR51A2, OR51F1, OR6Q1, ORAI2, ORC2, ORC3, ORC4, OSBPL10, OSBPL11, OSBPL2, OSBPL3, OSBPL6, OSBPL8, OSMR, OSR2, OTOR, OTUD7B, OTULINL, OVOL2, OXGR1, OXR1, P2RX5,
P2RY1, P2RY2, P4HA1, PABPC1, PACRG, PACSIN2, PAFAH2, PAG1, PAIP1, PAK4, PAK6, PALLD, PALM, PALM2AKAP2, PALMD, PANK1, PAPOLA, PAPOLG, PARD3B, PARK7, PARL, PARM1, PARP11, PARP2, PARP4,
PARP8, PARP9, PATE2, PATJ, PATZ1, PAWR, PAX5, PAX6, PAXBP1, PBRM1, PBX3, PCBD1, PCBD2, PCBP2, PCCA, PCDH1, PCDH8, PCDHB6, PCGF2, PCLO, PCMTD1, PCOLCE2, PCSK7, PCYT1A, PDAP1,
PDCD4, PDCD6, PDCD6IP, PDE12, PDE1B, PDE4A, PDE4B, PDE4D, PDE4DIP, PDE6A, PDE6C, PDE7A, PDE8B, PDE9A, PDGFB, PDHA1, PDIA5, PDK4, PDLIM3, PDSS1, PDZD2, PDZRN3, PELI2, PEMT, PER1,
PEX1, PEX10, PEX2, PEX6, PF4, PFKFB2, PFKM, PFKP, PFN2, PFN4, PGAP1, PGC, PGD, PGGT1B, PGLYRP2, PGM1, PGM2L1, PGS1, PHACTR4, PHAX, PHC2, PHF12, PHF19, PHF20, PHF24,
PHF8, PHIP, PHKA2, PHKB, PHLDA1, PHLDB3, PHLPP2, PHOSPHO2, PHYHD1, PHYHIPL, PIAS1, PIAS3, PICALM, PIGC, PIGP, PIGW, PIK3AP1, PIK3C2A, PIK3C2B, PIK3R1, PIK3R3, PIKFYVE, PIM1, PIP4P2, PITPNA,
PIWIL1, PJVK, PKD2L2, PKIA, PKIB, PKIG, PKM, PKN2, PKP1, PKP2, PKP4, PLA1A, PLA2G12A, PLA2G4E, PLA2G6, PLA2G7, PLAU, PLB1, PLCB2, PLCB4, PLCE1, PLCXD2, PLD1, PLEC, PLEK2,
PLEKHA5, PLEKHA6, PLEKHB2, PLEKHF1, PLEKHF2, PLEKHG2, PLEKHM3, PLEKHS1, PLOD2, PLPP5, PLPP6, PLPPR1, PLPPR4, PLS1, PLXDC1, PLXNA4, PLXNB3, PM20D2, PMEPA1, PMP22, PMPCB, PNKP, PNLIPRP3, PNN, PNPLA2,
PNPLA8, PNRC1, PODXL, POFUT1, POFUT3, POGLUT3, POLB, POLDIP3, POLE2, POLG, POLI, POLR2H, POLR3C, POLR3E, POMP, PON1, POT1, POU2F2, PPARGC1B, PPCS, PPFIA3, PPFIBP1, PPFIBP2, PPIA, PPIB,
PPIC, PPIH, PPIL1, PPIP5K2, PPM1E, PPM1H, PPM1K, PPP1R12A, PPP1R12B, PPP1R15B, PPP1R35, PPP1R3D, PPP1R9A, PPP2R2C, PPP2R3A, PPP2R3C, PPP2R5E, PPP3CA, PPP3R1, PPP4R2, PPP4R3A, PPP5C, PPP6R1, PPP6R3, PPT2,
PRAC2, PRAME, PRC1, PRCD, PRDM1, PRDX4, PRELP, PREP, PREX2, PRICKLE1, PRKAA1, PRKAA2, PRKAB2, PRKACB, PRKAG2, PRKCD, PRKCH, PRKD2, PRKD3, PRKG2, PRKRIP1, PRMT8, PROCR, PROX2, PRPF18,
PRPF31, PRPF38B, PRPS1, PRPSAP1, PRR12, PRR14L, PRR15, PRR15L, PRR19, PRR3, PRRC1, PRRC2B, PRRG4, PRUNE2, PRXL2A, PRXL2C, PSD, PSD3, PSD4, PSEN1, PSMA1, PSMA4, PSMB7, PSMB9, PSMC2,
PSMD3, PSMD8, PSPH, PTBP2, PTCH1, PTGER4, PTGR1, PTGR2, PTK2, PTPN12, PTPN13, PTPN18, PTPN2, PTPN21, PTPRR, PTRH2, PTTG1IP, PUM2, PUM3, PURA, PUS10, PXN, PYGL, PYM1, QDPR,
QPCT, QRSL1, R3HDM1, R3HDM2, RAB11A, RAB11FIP4, RAB17, RAB18, RAB23, RAB27B, RAB2A, RAB2B, RAB30, RAB32, RAB35, RAB37, RAB39B, RAB3C, RAB3GAP2, RAB3IP, RAB43, RABGAP1, RABGEF1, RAC3, RAD17,
RAD18, RAD23B, RAD50, RAD52, RAD54B, RADX, RAET1E, RALA, RALBP1, RALGAPB, RAMP1, RANBP2, RANBP3L, RANGRF, RAP1GAP, RAPGEF1, RAPGEF3, RAPGEF4, RAPGEF5, RAPGEF6, RARG, RASA2, RASD1, RASEF, RASGEF1B,
RASSF3, RASSF5, RASSF6, RASSF8, RASSF9, RB1, RBBP8NL, RBCK1, RBFOX2, RBIS, RBL1, RBL2, RBM15, RBM28, RBM33, RBM39, RBM43, RBM45, RBM47, RBM4B, RBM7, RBMS2, RBMS3, RBPJ, RCBTB1,
RCBTB2, RCC2, RCHY1, RCL1, RCOR1, RCOR3, RDH11, RDH12, RDH16, RDX, REEP3, REEP5, REL, REP15, REPS1, RERE, RERG, RESF1, RETREG1, REV1, REV3L, REXO2, RFESD, RFFL, RFK,
RFTN2, RFX3, RGL2, RGMB, RGS10, RGS12, RGS3, RGS7, RHBDD2, RHCG, RHOBTB3, RHOT1, RHPN2, RIDA, RILP, RIMS2, RIN2, RINL, RIOK2, RIOK3, RIOX2, RIPK4, RMDN1, RMDN2, RMND1,
RNASE12, RND3, RNF10, RNF103, RNF113B, RNF125, RNF130, RNF135, RNF139, RNF14, RNF145, RNF146, RNF170, RNF19A, RNF216, RNF220, RNF24, RNF25, RNF41, RNF43, RNF6, RNF8, RNH1, RNPEP, ROCK1,
ROPN1L, RORA, RORC, ROS1, RP1, RPAP1, RPE65, RPF1, RPGR, RPGRIP1, RPH3AL, RPL10A, RPL12, RPL22L1, RPL26, RPL27A, RPL28, RPL30, RPL32, RPL37, RPL37A, RPL5, RPLP0, RPLP1, RPRD1A,
RPRD1B, RPRD2, RPS12, RPS19BP1, RPS26, RPS27, RPS6, RPS6KA2, RPS6KL1, RPS7, RPS9, RRAGA, RRAGB, RRAGC, RRAGD, RRAS, RRBP1, RREB1, RRM2B, RRS1, RSBN1L, RSRC2, RSRP1, RTKN2, RTN1,
RTN4, RTTN, RUFY1, RUFY2, RUFY3, RUNDC1, RUNX1, RUSC1, RUVBL2, RWDD2A, RWDD2B, RXFP4, RXYLT1, S100A10, S100A11, S100PBP, SACK1F, SAFB2, SAMD10, SAMD4A, SAP30, SAR1B, SASH1, SAT1, SAV1,
SAXO2, SBNO1, SBSPON, SC5D, SCAF11, SCAF8, SCAI, SCAMP4, SCAMP5, SCAND1, SCAND3, SCD, SCFD1, SCGB2A1, SCGN, SCN3B, SCN4B, SCN8A, SCNN1A, SCRG1, SCTR, SCYL1, SCYL3, SDC4, SDCBP,
SDE2, SDHAF3, SDR39U1, SDR9C7, SEC11A, SEC11C, SEC16A, SEC22C, SEC24B, SEC24D, SEC31A, SEC61A1, SECISBP2, SECISBP2L, SECTM1, SELENBP1, SELENOO, SELENOP, SELENOS, SEM1, SEMA3C, SEMA3E, SEMA4B, SEMA6A, SEMA6D,
SENP1, SENP7, SEPTIN11, SEPTIN2, SEPTIN9, SERGEF, SERINC2, SERINC3, SERP1, SERPINA11, SERPINA6, SERPINB6, SERPIND1, SERTAD2, SESN1, SETD2, SETD4, SETD5, SETD7, SETDB1, SETDB2, SETX, SF1, SF3A3, SF3B1,
SFXN2, SFXN4, SFXN5, SGCD, SGK1, SGK3, SGMS1, SGSM1, SH2B1, SH2D4A, SH3D19, SH3GL3, SH3GLB1, SH3GLB2, SH3RF3, SH3TC1, SH3YL1, SHB, SHBG, SHF, SHISA3, SHISA5, SHISA6, SHPRH, SHROOM2,
SHROOM3, SHTN1, SIAH1, SIAH2, SIDT2, SIK1, SIK2, SIK3, SIKE1, SIN3A, SIPA1L1, SIPA1L3, SIRAL2, SIRT3, SKAP2, SLAIN2, SLAMF1, SLC10A7, SLC11A2, SLC12A1, SLC12A2, SLC13A1, SLC14A2, SLC15A2, SLC16A3,
SLC17A2, SLC17A4, SLC18A1, SLC18A2, SLC19A2, SLC1A4, SLC20A1, SLC20A2, SLC22A10, SLC22A11, SLC22A23, SLC22A24, SLC22A3, SLC22A4, SLC22A5, SLC25A13, SLC25A30, SLC25A37, SLC25A38, SLC25A4, SLC25A42, SLC25A45, SLC26A5, SLC26A7, SLC27A3,
SLC29A2, SLC2A12, SLC2A3, SLC2A5, SLC2A7, SLC30A10, SLC30A4, SLC30A7, SLC31A2, SLC35A3, SLC35B1, SLC35B4, SLC35D4, SLC35F2, SLC35F5, SLC35H1, SLC36A3, SLC36A4, SLC37A1, SLC37A4, SLC38A1, SLC38A10, SLC38A11, SLC38A2, SLC39A1,
SLC39A10, SLC39A11, SLC39A6, SLC3A1, SLC3A2, SLC43A2, SLC44A4, SLC45A4, SLC4A4, SLC4A7, SLC61A1, SLC66A2, SLC6A6, SLC71A1, SLC7A11, SLC7A2, SLC7A8, SLC9A1, SLC9A2, SLC9B1, SLFN5, SLITRK3, SLITRK6, SLN, SMAD2,
SMAD4, SMAD6, SMAP1, SMAP2, SMARCA2, SMARCAD1, SMARCD2, SMARCE1, SMC5, SMC6, SMCO3, SMCO4, SMG5, SMG7, SMG8, SMIM13, SMIM14, SMIM15, SMIM29, SMIM3, SMIM30, SMIM7, SMOX, SMPDL3A, SMURF1,
SMYD3, SNAI2, SNAP91, SNAPC3, SNCA, SND1, SNRNP35, SNRNP40, SNRNP70, SNRPB, SNRPB2, SNRPD1, SNRPD3, SNRPN, SNU13, SNX27, SNX5, SOAT1, SOD2, SORBS2, SORL1, SORT1, SOS1, SOSTDC1, SOWAHB,
SOX13, SOX14, SOX9, SP2, SP3, SPAG4, SPAG9, SPAST, SPATA6L, SPATA7, SPATS2, SPECC1, SPEF2, SPG11, SPHK2, SPIC, SPIDR, SPIN4, SPINT3, SPON2, SPOP, SPPL2A, SPRED1, SPRED2, SPRR1B,
SPRR2G, SPRY1, SPRYD3, SPTBN1, SPTLC3, SPTSSB, SQLE, SQOR, SQSTM1, SRC, SREK1, SRFBP1, SRI, SRP54, SRPRB, SRRM1, SRSF1, SRSF12, SRSF4, SRSF5, SRSF8, SS18, SSBP2, SSC4D, SSH2,
SSTR1, SSTR5, SSUH2, ST14, ST3GAL1, ST3GAL3, ST3GAL6, ST6GAL1, ST6GALNAC1, ST6GALNAC5, ST7, STAG1, STAM2, STAMBPL1, STAP1, STARD13, STARD3, STARD3NL, STAT1, STAT3, STAT6, STBD1, STC2, STEAP1, STEAP2,
STEAP4, STK10, STK16, STK25, STK32C, STK35, STK38L, STK40, STON1, STON2, STPG1, STPG2, STPG4, STRADA, STRN, STRN3, STX16, STX17, STX18, STX19, STX3, STX6, STXBP3, STXBP5L, STYK1,
STYXL1, SUB1, SUCLG2, SULT1C4, SUN2, SUN3, SUPT16H, SUPT20H, SUPT3H, SUSD1, SV2B, SWSAP1, SWT1, SYBU, SYDE2, SYNCRIP, SYNE1, SYNJ2, SYNRG, SYPL1, SYT17, SYT7, SYTL5, SYVN1, TAAR1,
TAB2, TACC1, TACSTD2, TAF12, TAF15, TAF3, TAF5L, TAF6, TAFA1, TAFA2, TAMM41, TANC1, TAOK1, TAOK3, TAPBP, TARP, TARS1, TASOR, TBC1D1, TBC1D10A, TBC1D14, TBC1D15, TBC1D16, TBC1D17, TBC1D20,
TBC1D2B, TBC1D3, TBC1D4, TBC1D9B, TBCE, TBL1X, TBL1XR1, TBPL1, TBX10, TBX15, TBX3, TBXAS1, TCAF1, TCEA1, TCF3, TCHH, TCHHL1, TCP11L2, TDP1, TDRD1, TDRD3, TDRD7, TDRP, TEAD4, TECPR1,
TEDC1, TEFM, TEN1, TENM4, TENT4B, TEPSIN, TES, TET3, TEX261, TEX36, TFAP2C, TFAP4, TFCP2, TFDP2, TFF1, TFF3, TG, TGFA, TGFBI, TGFBR2, TGFBRAP1, TGIF1, TGM2, TGS1, THAP12,
THAP4, THBS1, THEM4, THPO, THRAP3, THRB, THSD1, THTPA, TICAM2, TIGD3, TIGD6, TIMCC, TIMM22, TIMM9, TIMMDC1, TIPARP, TJAP1, TJP1, TJP2, TLCD1, TLE1, TLE3, TLE4, TLN2, TLNRD1,
TLR3, TLR6, TM2D2, TM4SF1, TM4SF18, TM4SF20, TM6SF1, TM9SF2, TM9SF3, TMA16, TMC1, TMC2, TMC4, TMCC3, TMCO1, TMCO4, TMEM100, TMEM115, TMEM123, TMEM125, TMEM131, TMEM131L, TMEM135, TMEM141, TMEM150A,
TMEM150C, TMEM154, TMEM181, TMEM182, TMEM201, TMEM204, TMEM207, TMEM222, TMEM232, TMEM244, TMEM25, TMEM254, TMEM26, TMEM263, TMEM266, TMEM267, TMEM268, TMEM43, TMEM44, TMEM45B, TMEM50B, TMEM51, TMEM60, TMEM65, TMEM87B,
TMEM98, TMEM9B, TMIGD1, TMLHE, TMOD1, TMOD3, TMPO, TMPRSS11B, TMPRSS11F, TMPRSS2, TMPRSS3, TMSB10, TMT1A, TMTC1, TMTC2, TNFAIP8, TNFRSF19, TNFSF10, TNFSF11, TNFSF12-TNFSF13, TNFSF13, TNFSF18, TNFSF8, TNIK, TNK2,
TNPO1, TNPO3, TNRC18, TNS2, TNS3, TOB2, TOLLIP, TOMM20, TOPBP1, TOR1AIP1, TOX3, TP53BP2, TP53I3, TP53INP1, TP53INP2, TP63, TPD52, TPD52L1, TPD52L2, TPM1, TPM4, TPP2, TPRG1, TPRG1L, TPRKB,
TPT1, TRA2B, TRAF1, TRAF3, TRAF3IP2, TRAF4, TRAM1, TRAPPC12, TRAPPC2B, TRAPPC6B, TRAPPC8, TRDMT1, TREX1, TRIB1, TRIB2, TRIM14, TRIM16, TRIM2, TRIM24, TRIM26, TRIM27, TRIM33, TRIM36, TRIM38, TRIM41,
TRIM44, TRIM48, TRIM52, TRIM56, TRIM63, TRIM66, TRIM68, TRIM7, TRIM8, TRIP12, TRIP4, TRIP6, TRIQK, TRIT1, TRMT10A, TRMT11, TRMT44, TRNT1, TRPC4AP, TRPM1, TRPM2, TRPM3, TRPM6, TRUB2, TSC1,
TSC22D1, TSC22D2, TSC22D3, TSC22D4, TSG101, TSGA10, TSKU, TSLIG1, TSLIG3B, TSN, TSPAN12, TSPAN15, TSPAN3, TSPAN33, TSPAN8, TSPYL4, TTC13, TTC17, TTC21B, TTC32, TTC39A, TTC39B, TTC39C, TTC7B, TTLL12,
TTLL6, TUBA1A, TUBGCP2, TUSC1, TUT1, TUT4, TUT7, TWF2, TXNDC12, TXNDC15, TXNDC2, TXNIP, TXNL4B, TXNRD1, U2SURP, UAP1, UBA5, UBA6, UBAC2, UBB, UBC, UBE2D3, UBE2J2, UBE2K, UBE2L3,
UBE2Q1, UBE2V2, UBE2W, UBE3D, UBOX5, UBQLN1, UBQLN2, UBR3, UBR4, UBR5, UBTF, UBXN1, UBXN4, UCHL5, UCN3, UFSP1, UFSP2, UGT2B10, UGT2B11, UGT2B28, UGT2B4, UGT2B7, UIMC1, ULK1, UMODL1,
UMPS, UNC13B, UNC5A, UNC5B, UNC80, UPB1, UPF2, UPP1, UQCC2, UQCRQ, URGCP, URM1, USH1C, USO1, USP13, USP16, USP22, USP25, USP29, USP3, USP31, USP34, USP38, USP40, USP47,
USP48, USP5, USP50, USP54, USP6NL, USP9X, UST, UTP14C, UTP3, UTRN, UTS2B, UXS1, VAMP1, VAMP4, VAV3, VCF2, VCL, VCPKMT, VDAC2, VDR, VEGFC, VGF, VGLL4, VIRMA, VMP1,
VPS13A, VPS13B, VPS13C, VPS13D, VPS25, VPS26B, VPS26C, VPS33A, VPS35L, VPS50, VPS51, VPS53, VPS54, VPS72, VRK2, VSTM2A, VTI1B, VWA2, VWA8, WASF2, WASHC3, WASL, WBP1L, WBP2NL, WBP4,
WDFY3, WDPCP, WDR13, WDR24, WDR26, WDR37, WDR5B, WDR74, WDR93, WDSUB1, WEE1, WFDC5, WHRN, WNK1, WNT2, WNT5A, WNT5B, WSB1, WSB2, WTAP, WWC2, WWP1, WWP2, WWTR1, XDH,
XK, XPA, XPNPEP3, XPO1, XPOT, XPR1, XRN2, XYLT2, YAP1, YBX1, YDJC, YEATS2, YEATS4, YIPF4, YLPM1, YOD1, YPEL2, YTHDC1, YTHDF2, YWHAZ, ZBTB1, ZBTB10, ZBTB16, ZBTB20, ZBTB21,
ZBTB32, ZBTB40, ZBTB44, ZBTB6, ZBTB7B, ZBTB7C, ZC2HC1C, ZC3H12C, ZC3H14, ZC3H15, ZC3H4, ZC3H6, ZC3H7A, ZC3HAV1, ZCCHC3, ZCCHC8, ZCRB1, ZDHHC13, ZDHHC14, ZDHHC20, ZDHHC9, ZFAND5, ZFAT, ZFHX3, ZFHX4,
ZFP30, ZFP36L2, ZFP62, ZFP64, ZFP82, ZFR, ZFYVE16, ZFYVE21, ZG16B, ZHX2, ZKSCAN2, ZKSCAN3, ZKSCAN5, ZMPSTE24, ZMYM2, ZMYM4, ZMYM5, ZMYND8, ZNF106, ZNF143, ZNF148, ZNF160, ZNF165, ZNF18, ZNF181,
ZNF184, ZNF189, ZNF197, ZNF20, ZNF207, ZNF219, ZNF225, ZNF23, ZNF230, ZNF233, ZNF24, ZNF274, ZNF276, ZNF287, ZNF292, ZNF30, ZNF302, ZNF318, ZNF320, ZNF331, ZNF335, ZNF337, ZNF33B, ZNF341, ZNF350,
ZNF362, ZNF394, ZNF397, ZNF419, ZNF425, ZNF428, ZNF432, ZNF440, ZNF441, ZNF443, ZNF444, ZNF445, ZNF462, ZNF484, ZNF518A, ZNF525, ZNF550, ZNF561, ZNF564, ZNF569, ZNF579, ZNF587, ZNF589, ZNF592, ZNF606,
ZNF608, ZNF609, ZNF611, ZNF614, ZNF615, ZNF619, ZNF620, ZNF621, ZNF624, ZNF638, ZNF649, ZNF653, ZNF664, ZNF677, ZNF687, ZNF69, ZNF696, ZNF700, ZNF701, ZNF703, ZNF706, ZNF750, ZNF75A, ZNF761, ZNF763,
ZNF787, ZNF791, ZNF792, ZNF799, ZNF800, ZNF808, ZNF827, ZNF875, ZNF880, ZNF92, ZNHIT3, ZP1, ZSCAN20, ZW10, ZWILCH

Study: PMID:27270436
